GO term: fatty acid elongase complex
Species: Sus scrofa
Database: Gene Ontology annotations
Description: A tetrameric complex of four different subunits which catalyzes the elongation of a fatty acid chain 2 carbon units at a time in the synthesis of very long chain fatty acids.
Identifier: GO:0009923
Parent terms: is a membrane protein complex; is a endoplasmic reticulum protein-containing complex; is a transferase complex; part of endoplasmic reticulum membrane
Aspect: cellular component
Evidence codes: IEA electronic annotation

Genes annotated directly (1):
- ELOVL6 (ELOVL fatty acid elongase 6): part of, IEA
